Transcription factor: TERF2 (telomeric repeat binding factor 2)
Species: Homo sapiens
Database: ChEA3 tissue library, heart
Content: genes co-expressed with the factor in samples of this tissue

Co-expressed genes (300):
C12orf43, AKAP8, PHF12, PHF21A, THRAP3, SLC4A1AP, FSAF1, ECD, DROSHA, TRNAU1AP, IFT54, THOC5, ZNF7, PARP6, PSME3, TBP, ZNF576, SNX15, HAUS8, COX19, R3HDM1, DMAP1, TUBGCP4, RBM34, UBE2K,
WAC, SNAP29, PARN, NCOA6, RNF214, TMCO6, PRPF4, DDX51, COPS7B, NUB1, CNNM3, SIRAL1, USP48, TRAPPC2, MARK2, USP4, DDX24, PSMB7, ZNF346, INTS9, RAD51C, SENP2, CDK5RAP1, DZANK1, NUP88,
ELP3, SMYD4, NDE1, ZNF592, SGF29, TIMM10B, ANKDD1A, KIN, UPF2, TSLIG2, TRIP4, FIP1L1, ZNF143, PAXIP1, COP1, ARHGEF11, GON4L, TCHP, PRDM15, RFT1, ACTR5, TMCC1, TGFBRAP1, GATAD2B, KLC1,
MTRR, CHRAC1, SYNRG, HDDC2, NHEJ1, MLH1, NUBP1, POLR1C, NSMCE2, DNAJA2, CLNS1A, AIMP1, BCCIP, PTPRA, CCDC47, DCAF5, ARNT, RTF2, PTPN12, CTNNBL1, NEK5, RP11-468E2.4, GID4, EBNA1BP2, RP11-762I7.5,
RSL1D1, SLC25A33, TMBIM6, PACRGL, MED12, SAAL1, IFT27, DYRK4, CTR9, SUPV3L1, ZFYVE26, P2RX4, CMSS1, RAPGEFL1, MSL3, AFMID, ATXN10, KIAA0319L, C8orf33, HPS4, RPUSD4, PARP11, ILKAP, PSMD6, CDK8,
GTF3C3, SNIP1, PNPLA4, COG2, AHCYL1, MBD4, SNAPC3, RANBP10, GLRX3, MAPKAPK5, SLC25A3, OXNAD1, DNAJC24, STOML2, SAMM50, SLC35D2, TJAP1, HDAC8, RHOA, MTHFSD, SUPT20H, EIF1, REPS1, COPS6, MPHOSPH6,
DCAF1, UBN1, CNDP2, ACAP1, CSDE1, TFIP11, BCORL1, RABEP1, GFOD2, C1orf50, ITSN1, ZBTB14, MBIP, NOM1, DEPDC5, PSME1, KLHDC4, ZFYVE21, SCAF4, CELF1, PCDH19, NFRKB, RAB5B, TTC31, TRAPPC13,
CHAF1B, HIF1AN, BBS4, XPO7, ZNF234, UBE2F, ZNF76, UTP15, CDKN2AIP, SCO1, DDRGK1, ATOX1, INTS14, PPP1R21, RNF130, GALM, TMEM39B, TRAF3IP2, SF3B2, CEP19, ZNF202, CLK2, PSMB2, SPA17, SEC24B,
TIAL1, ENDOV, GORASP2, RBBP5, DHDDS, HEXIM2, ZNF746, LRRC27, HSD17B1, COX18, AATF, CBFA2T2, MTMR14, ZNF101, PPP2R2A, CTCF, CHRNB1, MRPL47, CFAP36, SRRM1, ZFP69, RBM17, EMSY, PBDC1, POLA2,
RNF111, ARHGAP44, STRADA, UBE4B, PHF20, ZNF212, ZNF318, GDPD1, NSL1, RMP64, TTC21A, LRRC23, DNAAF11, CEP89, ZNF18, AP2B1, SPIN2B, IMP4, PHACTR4, NELFCD, MRPS15, RFX1, SAP130, NCOA5, USP39,
CFAP263, NBR2, PIGX, FNTB, FLT3LG, DAZAP1, MORN1, PTCD3, LAS1L, STK35, RAP1A, FBXO42, ZNF461, NEMF, NUDT6, UBE2M, TOE1, POLM, SNRPD2, CCDC62, NKAPD1, IFT74, MAT2B, ATG16L1, RBM33,
RMC1, RFFL, E2F6, LIX1L, ZNF182, TTC13, TTC12, ZNF362, ABHD6, TRMT2B, ZNF34, AMN1, MED17, PPP3CB, LRRC34, HTT, SHLD1, PPIL2, TRIP10, FAH, NOL8, DCAF10, ATXN2, DHTKD1, DTX2P1
